Organism: Homo sapiens
Source: Enrichr library Rummagene transcription factors
Set type: gene sets mined from supplementary tables of open-access papers
Resource: https://rummagene.com/

Genes (21):
- ERLIN1 (ER lipid raft associated 1)
- IDS (iduronate 2-sulfatase)
- CTSK (cathepsin K)
- PPP3CB (protein phosphatase 3 catalytic subunit beta)
- SLC35B1 (solute carrier family 35 member B1)
- GTF2H1 (general transcription factor IIH subunit 1)
- PRSS23 (serine protease 23)
- PLSCR1 (phospholipid scramblase 1)
- CYP1B1 (cytochrome P450 family 1 subfamily B member 1)
- DDX46 (DEAD-box helicase 46)
- MPC2 (mitochondrial pyruvate carrier 2)
- AP3S1 (adaptor related protein complex 3 subunit sigma 1)
- PPP3CA (protein phosphatase 3 catalytic subunit alpha)
- PCOLCE (procollagen C-endopeptidase enhancer)
- ZER1 (zyg-11 related cell cycle regulator)
- DENND2B (DENN domain containing 2B)
- ERBB3 (erb-b2 receptor tyrosine kinase 3)
- DECR1 (2,4-dienoyl-CoA reductase 1)
- LPIN2 (lipin 2)
- RXRA (retinoid X receptor alpha)
- NOTCH2 (notch receptor 2)

Gene set: PMC3470785-NIHMS377161-supplement-12.pdf-46-RXRA RXRA
Study: PMC3470785
